# Increased Blood Uric Acid Level (MP:0008821)

Organism: Mus musculus
Source: Enrichr library KOMP2 Mouse Phenotypes 2022
Set type: genes associated with a phenotype
Resource: https://www.mousephenotype.org/

Genes (13):
Acot6, Asxl1, Brd7, Etv6, Insl5, Nrsn2, Pde6b, Sec24a, Sh3kbp1, Sytl1, Tpm1, Vim, Wdr47
